Organism: Dictyostelium discoideum
Source: Gene Ontology annotations
Aspect: biological process
Further genes annotated only to more specific terms: 428
Evidence codes: IBA biological aspect of ancestor; IEA electronic annotation; ISS sequence or structural similarity

Genes annotated directly (1):
- pus3 (tRNA pseudouridylate synthase): acts upstream of or within, ISS

Genes annotated directly: involved in, IEA (61):
DDB_G0281835 DDB_G0285499 DDB_G0271378 DDB_G0283719 DDB_G0277479 prpf6 cpsf3 drpp21 DDB_G0290181 clp1 snrpD1 exosc10 cstf3 nat10 drpp20 DDB_G0278943 sf3a1 DDB_G0293244 nol1 DDB_G0275919 xab2 utp6 DDB_G0278481 drnA-2 tmcB
rtc1 DDB_G0288897 DDB_G0292234 DDB_G0273625 DDB_G0291836 DDB_G0280363 DDB_G0281763 DDB_G0292692 strap drnB DDB_G0287135 DDB_G0278819 DDB_G0289205 rcl1 DDB_G0293504 nola4 DDB_G0271100 DG2033 DDB_G0271370 DDB_G0273135 tmcC DDB_G0281687 DDB_G0292846 DDB_G0293252 DDB_G0276733
DDB_G0289215 DDB_G0285377 drnA-1 snrpD3 helB1 pop4 DDB_G0291496 rbm8A lsm4 prpf39 nol9

Genes annotated directly: involved in, IBA (5):
- DDB_G0274351 (5'-3' exonuclease domain-containing protein)
- DDB_G0285657 (hypothetical protein)
- DDB_G0294617 (hypothetical protein)
- exdl2A (3'-5' exonuclease domain-containing protein)
- exdl2B (3'-5' exonuclease domain-containing protein)

GO term: RNA processing
Any process involved in the conversion of one or more primary RNA transcripts into one or more mature RNA molecules.
Identifier: GO:0006396
Parent terms: is a primary metabolic process; part of gene expression; part of RNA biosynthetic process
Child terms with annotated genes: tRNA-type intron splice site recognition and cleavage (4); mitochondrial RNA processing (14); RNA 5'-end processing (22); rRNA processing (160); mRNA processing (176); tRNA processing (113); RNA splicing (145); snRNA processing (25); RNA 3'-end processing (59); sno(s)RNA processing (9); regulatory ncRNA processing (10)
